Fetal Macrosomia
Rattus norvegicus, Rat Genome Database disease ontology annotations

A condition of fetal overgrowth leading to a large-for-gestational-age FETUS. It is defined as BIRTH WEIGHT greater than 4,000 grams or above the 90th percentile for population and sex-specific growth curves. It is commonly seen in GESTATIONAL DIABETES; PROLONGED PREGNANCY; and pregnancies complicated by pre-existing diabetes mellitus.

Identifier: DOID:9002427
Synonyms: Fetal Macrosomias
Parent terms: is a gestational diabetes; is a Pregnancy in Diabetics; is a Fetal Diseases; is a Diabetes Complications; is a Birth Weight
Child terms with annotated genes: chromosome 17q11.2 deletion syndrome (2); Perlman syndrome (5)
Evidence codes: IEP expression pattern; ISO sequence orthology

Genes annotated directly (4):
- Hnf4a (hepatocyte nuclear factor 4, alpha): IEP PMID:19435144; ISO PMID:17407387
- Igf1 (insulin-like growth factor 1): ISO PMID:17113804
- Igfbp3 (insulin-like growth factor binding protein 3): ISO PMID:17113804
- Lipc (lipase C, hepatic type): IEP PMID:10600655

Further genes annotated to more specific terms (7):
- Dis3l2 (DIS3-like 3'-5' exoribonuclease 2)
- Nf1 (neurofibromin 1)
- Dis3 (DIS3 exosome endoribonuclease and 3'-5' exoribonuclease)
- Trim28 (tripartite motif-containing 28)
- Nynrin (NYN domain and retroviral integrase containing)
- Rnf135 (ring finger protein 135)
- Ctr9 (CTR9 component of Paf1/RNA polymerase II complex)
